Organism: Homo sapiens
Source: ChEA3 tissue library, adipose
Content: genes co-expressed with the factor in samples of this tissue

Co-expressed genes (300):
ESPL1, LMNB2, ERCC6L, ANLN, PRR11, HJURP, KIFC1, BUB1, KIF23, MKI67, GINS2, CDCA2, SACK1D, SKA3, INCENP, TRIP13, PKMYT1, PIMREG, ORC1, KIF2C, FANCA, AURKA, GTSE1, CDCA8, NEK2,
RAD54L, CDC6, CENPA, MELK, PLK1, TK1, KIF4A, CENPF, CDCA5, SPAG5, KIF18A, TPX2, CKAP2L, EXO1, NCAPG, TTK, NEIL3, NCAPD2, CCNA2, KIF11, KIF15, CCNB2, KIF14, SHCBP1, CENPO,
CIP2A, CENPM, CDC45, HASPIN, MCM10, PBK, DIAPH3, MCM4, KPNA2, TICRR, NUF2, FOXM1, TROAP, DLGAP5, KNL1, FANCI, MCM2, UBE2S, CENPE, CAD, CDC25C, TACC3, CDCA4, LMNB1, GINS1,
CEP55, CDCA7, TOP2A, PRC1, POLQ, DTL, DEPDC1, BLM, UBE2C, HMMR, FBXO5, ARHGAP11A, DEPDC1B, POLE2, HPDL, CDC20, KIF18B, TEDC2, CIT, POLD1, CDT1, GPRIN1, PSRC1, RIBC2, RAD51,
E2F8, LIG1, CENPK, ASPM, KIF20A, ZWINT, UHRF1, MAD2L1, CDC25A, PTTG1, WDHD1, BRIP1, TIMELESS, RRM2, POLA2, CCNB1, ATAD2, ECT2, TYMS, VARS1, EME1, CKAP5, RIN1, CKS2, TCOF1,
POC1A, TRIM28, UBE2T, TUBB, ZWILCH, FLNA, CDC7, RANGAP1, HMGA1, TCF19, NCAPD3, GAPDH, HELLS, MCM5, CALR, PLK4, FOSL1, PTBP1, ACTB, RUMY3, CEP72, KIF20B, RMI2, AC243687.1, NCS1,
CHEK1, AXL, KIF24, MYBBP1A, MYBL2, DYNC2I2, FLNC, SF3B3, BRCA2, ASF1B, ESCO2, NAT10, ENO1, NIBAN2, PRKCA, TUBA1C, RFWD3, PRKDC, SIPA1L3, PLCB3, PDIA4, RAD51AP1, SLC7A1, BUB1B, NSD2,
CSE1L, PFKP, KHSRP, CANT1, E2F1, MND1, RUMY2, GATAD2A, DBF4, SLC35F2, TUBB3, LRRC59, RAVER1, SPC24, PARPBP, MYPN, WDR1, PHF19, DDIAS, MTFR2, FJX1, WDR4, RECQL4, TONSL, DHX37,
ITGA5, PAICS, EMC1, SEPTIN9, RACGAP1, FSCN1, WDR54, ACTG1, PAK4, PKM, EIF4G1, VAV2, APOBEC3B, EFTUD2, MYO19, NUP188, CBARP, MSH6, NACC1, ETV4, SYNJ2, CDK1, NETO2, SPDL1, NOL6,
HCFC1, IPO4, CENPU, GMPS, STX1A, HS3ST3A1, RELL2, CARM1, DNAAF5, FANCB, ERCC2, ZNF887P, CEND1, CLIP2, MGAT5, PRRC2A, GPSM1, PHLDA2, NAGS, E2F2, NOLC1, FEN1, GCN1, PCNA, POLR3A,
HK1, PLEC, KNTC1, NUP205, POP1, RCC2, CKAP4, TCF3, TMPO, SRPK1, GOT2, AP3D1, ACOT7, DHX9, PDLIM4, GTF3C1, CLSPN, MCM6, HMGB3, GEMIN4, JPT1, TNFRSF12A, NUP93, RBL1, SMARCA4,
UBA1, GPR3, FAM81A, CDKN3, LIMK1, TAF6, FOXL1, UCK2, TPBG, TOMM34, CTPS1, CCNF, FANCG, THOP1, PLIN3, DLL3, PLEKHN1, KCTD17, CAPRIN1, GLI2, ILF3, PAFAH1B3, CABIN1, VASN, GANAB

Transcription factor: DNMT1 (DNA methyltransferase 1)
